# acromesomelic dysplasia 3

Organism: Xenopus tropicalis
Source: Alliance of Genome Resources disease annotations
Evidence codes: IEA electronic annotation

An acromesomelic dysplasia that is characterized by short stature and shortened limbs with severe distal limb anomalies with rudimentary fingers and toes and that has material basis in homozygous mutation in the BMPR1B gene on chromosome 4q22.

Associated genes (1):
- bmpr1b (bone morphogenetic protein receptor type 1B): implicated via orthology, IEA based on BMPR1B (Hsa)

Identifier: DOID:0081237
Synonyms: acromesomelic chondrodysplasia, with genital anomalies; acromesomelic chondrodysplasia with or without genital anomalies; acromesomelic dysplasia, Demirhan type; AMD3; AMDD
Parent terms: is a autosomal recessive disease; is a acromesomelic dysplasia; is a ovarian disease; is a Congenital Limb Deformities
